Organism: Danio rerio
Source: Alliance of Genome Resources disease annotations
Evidence codes: IEA electronic annotation

Associated genes (67):
- adipoqa (adiponectin, C1Q and collagen domain containing, a): marker via orthology, IEA based on ADIPOQ (Hsa)
- adipoqb (adiponectin, C1Q and collagen domain containing, b): marker via orthology, IEA based on ADIPOQ (Hsa)
- adrb2a (adrenoceptor beta 2, surface a): implicated via orthology, IEA based on ADRB2 (Hsa)
- adrb2b (adrenoceptor beta 2, surface b): implicated via orthology, IEA based on ADRB2 (Hsa)
- c4b (complement C4B (Chido/Rodgers blood group)): implicated via orthology, IEA based on C4A (Hsa), C4B (Hsa)
- cat (catalase): marker via orthology, IEA based on CAT (Hsa)
- cd28 (CD28 molecule): implicated via orthology, IEA based on CTLA4 (Hsa)
- cd40 (CD40 molecule, TNF receptor superfamily member 5): implicated via orthology, IEA based on CD40 (Hsa)
- cd40lg (CD40 ligand): implicated via orthology, IEA based on CD40LG (Hsa)
- cyp1a (cytochrome P450, family 1, subfamily A): implicated via orthology, IEA based on CYP1A1 (Hsa)
- dnmt1 (DNA methyltransferase 1): implicated via orthology, IEA based on DNMT1 (Hsa)
- esr2a (estrogen receptor 2a): implicated via orthology, IEA based on ESR2 (Hsa)
- esr2b (estrogen receptor 2b): implicated via orthology, IEA based on ESR2 (Hsa)
- fas (Fas cell surface death receptor): marker via orthology, IEA based on FAS (Hsa)
- fkbp1b (FKBP prolyl isomerase 1B): implicated via orthology, IEA based on FKBP1B (Hsa)
- gc (GC vitamin D binding protein): implicated via orthology, IEA based on GC (Hsa)
- gstp1.1 (glutathione S-transferase pi 1.1): implicated via orthology, IEA based on GSTP1 (Hsa)
- gstp1.2 (glutathione S-transferase pi 1.2): implicated via orthology, IEA based on GSTP1 (Hsa)
- icam3 (intercellular adhesion molecule 3): implicated via orthology, IEA based on ICAM1 (Hsa)
- ifng1 (interferon gamma 1): implicated via orthology, IEA based on IFNG (Hsa)
- ifng1r (interferon gamma related): implicated via orthology, IEA based on IFNG (Hsa)
- igf1 (insulin like growth factor 1): marker via orthology, IEA based on IGF1 (Hsa)
- igf1ra (insulin like growth factor 1a receptor): marker via orthology, IEA based on IGF1R (Hsa)
- igf1rb (insulin like growth factor 1b receptor): marker via orthology, IEA based on IGF1R (Hsa)
- il10 (interleukin 10): marker via orthology, IEA based on IL10 (Hsa)
- il13 (interleukin 13): implicated via orthology, IEA based on IL13 (Hsa)
- il17a/f1 (interleukin 17a/f1): implicated via orthology, IEA based on IL17A (Hsa)
- il17a/f3 (interleukin 17a/f3): implicated via orthology, IEA based on IL17A (Hsa)
- il1b (interleukin 1, beta): implicated via orthology, IEA based on IL1B (Hsa)
- il23r (interleukin 23 receptor): implicated via orthology, IEA based on IL23R (Hsa)
- il6 (interleukin 6 (interferon, beta 2)): marker via orthology, IEA based on IL6 (Hsa) | implicated via orthology, IEA based on IL6 (Hsa)
- il6r (interleukin 6 receptor): marker via orthology, IEA based on IL6R (Hsa)
- itgb3a (integrin subunit beta 3a): marker via orthology, IEA based on ITGB3 (Hsa)
- itgb3b (integrin subunit beta 3b): marker via orthology, IEA based on ITGB3 (Hsa)
- lta (lymphotoxin alpha (TNF superfamily, member 1)): implicated via orthology, IEA based on LTA (Hsa)
- mhc1uba (major histocompatibility complex class I UBA): implicated via orthology, IEA based on HLA-B (Hsa)
- mhc1uma (major histocompatibility complex class I UMA): implicated via orthology, IEA based on HLA-B (Hsa)
- mhc1zba (major histocompatibility complex class I ZBA): implicated via orthology, IEA based on HLA-B (Hsa)
- mhc1zca (major histocompatibility complex class I ZCA): implicated via orthology, IEA based on HLA-B (Hsa)
- mhc1zda (major histocompatibility complex class I ZDA): implicated via orthology, IEA based on HLA-B (Hsa)
- mhc1zea (major histocompatibility complex class I ZEA): implicated via orthology, IEA based on HLA-B (Hsa)
- mhc1zfa (major histocompatibility complex class I ZFA): implicated via orthology, IEA based on HLA-B (Hsa)
- mhc1zja (major histocompatibility complex class I ZJA): implicated via orthology, IEA based on HLA-B (Hsa)
- mhc2d8.45b1 (major histocompatibility complex class II d8.45b1): implicated via orthology, IEA based on HLA-DRB3 (Hsa); IEA based on HLA-DQB1 (Hsa), HLA-DRB1 (Hsa)
- mhc2daa (major histocompatibility complex class II DAA gene): implicated via orthology, IEA based on HLA-DQA1 (Hsa)
- mhc2dab (major histocompatibility complex class II DAB gene): implicated via orthology, IEA based on HLA-DQB1 (Hsa), HLA-DRB1 (Hsa); IEA based on HLA-DRB3 (Hsa)
- mhc2dbb (major histocompatibility complex class II DBB gene): implicated via orthology, IEA based on HLA-DQB1 (Hsa), HLA-DRB1 (Hsa); IEA based on HLA-DRB3 (Hsa)
- mhc2dcb (major histocompatibility complex class II DCB gene): implicated via orthology, IEA based on HLA-DQB1 (Hsa), HLA-DRB1 (Hsa); IEA based on HLA-DRB3 (Hsa)
- mhc2dga (major histocompatibility complex class II DGA gene): implicated via orthology, IEA based on HLA-DQA1 (Hsa)
- mhc2dgb (major histocompatibility complex class II DGB gene): implicated via orthology, IEA based on HLA-DQB1 (Hsa), HLA-DRB1 (Hsa); IEA based on HLA-DRB3 (Hsa)
- mthfr (methylenetetrahydrofolate reductase (NAD(P)H)): implicated via orthology, IEA based on MTHFR (Hsa)
- ogg1 (8-oxoguanine DNA glycosylase): implicated via orthology, IEA based on OGG1 (Hsa)
- ptpn22 (protein tyrosine phosphatase non-receptor type 22): implicated via orthology, IEA based on PTPN22 (Hsa)
- serpine1 (serpin peptidase inhibitor, clade E (nexin, plasminogen activator inhibitor type 1), member 1): implicated via orthology, IEA based on SERPINE1 (Hsa)
- si:busm1-194e12.8 (si:busm1-194e12.8): implicated via orthology, IEA based on HLA-DQA1 (Hsa)
- slc25a16 (solute carrier family 25 member 16): implicated via orthology, IEA based on LEU5 (Sce)
- slc25a42 (solute carrier family 25 member 42): implicated via orthology, IEA based on LEU5 (Sce)
- tg (thyroglobulin): implicated via orthology, IEA based on TG (Hsa)
- tnfa (tumor necrosis factor a (TNF superfamily, member 2)): implicated via orthology, IEA based on LTA (Hsa); IEA based on TNF (Hsa)
- tnfb (tumor necrosis factor b (TNF superfamily, member 2)): implicated via orthology, IEA based on LTA (Hsa); IEA based on TNF (Hsa)
- tp53 (tumor protein p53): implicated via orthology, IEA based on TP53 (Hsa)
- tshr (thyroid stimulating hormone receptor): implicated via orthology, IEA based on TSHR (Hsa)
- vdra (vitamin D receptor a): implicated via orthology, IEA based on VDR (Hsa)
- vdrb (vitamin D receptor b): implicated via orthology, IEA based on VDR (Hsa)
- vegfaa (vascular endothelial growth factor Aa): implicated via orthology, IEA based on VEGFA (Hsa)
- vegfab (vascular endothelial growth factor Ab): implicated via orthology, IEA based on VEGFA (Hsa)
- zgc:123107 (zgc:123107): implicated via orthology, IEA based on HLA-DQA1 (Hsa)

Further genes annotated to more specific terms (7):
cahz, ccl38.1, ccl38.6, il1fma, kif1aa, kif1ab, pparg

Disease: Graves' disease
An autoimmune disease of endocrine system that involves production of excessive amount of thyroid hormones, located in thyroid gland.
Identifier: DOID:12361
Synonyms: autoimmune hyperthyroidism; Basedow's disease; Basedow disease; Basedows disease; exophthalmic goiter; exophthalmic goiters
Parent terms: is a autoimmune disease of endocrine system; is a goiter; is a hyperthyroidism; is a orbital disease
Child terms with annotated genes: Graves ophthalmopathy (20)
